Compound: PMID25399719-Compound-17
Species: Homo sapiens
Database: DGIdb

Targets (4):
- CAPN2 (calpain 2): TTD
- CTSK (cathepsin K): TTD
- CTSL (cathepsin L): TTD
- CTSS (cathepsin S): TTD
